GO term: AMP biosynthetic process
Species: Drosophila melanogaster
Database: Gene Ontology annotations
Description: The chemical reactions and pathways resulting in the formation of AMP, adenosine monophosphate.
Identifier: GO:0006167
Synonyms: AMP anabolism; AMP biosynthesis; AMP formation; AMP synthesis
Parent terms: is a purine ribonucleotide biosynthetic process; is a purine ribonucleoside monophosphate biosynthetic process; is a AMP metabolic process
Child terms with annotated genes: 'de novo' AMP biosynthetic process (2); AMP salvage (5)
Aspect: biological process
Evidence codes: IBA biological aspect of ancestor; ISS sequence or structural similarity

Genes annotated directly (3):
- Adk1 (Adenosine kinase 1): involved in, ISS
- Adk2 (Adenosine kinase 2): involved in, ISS
- Datp (Diadenosine tetraphosphatase): involved in, IBA

Further genes annotated to more specific terms (5):
- Aprt (Adenine phosphoribosyltransferase)
- CG13474 (uncharacterized protein)
- Adk3 (Adenosine kinase 3)
- Adss (Adenylosuccinate synthetase)
- Adsl (Adenylosuccinate lyase)
